Relations of Homo sapiens DLG5 in curated interaction databases, through Pathway Commons

DLG5 interacts with ABCA1 (HPRD) [PMID 16192281]; ACTG1 (BioGRID) [PMID 35271311]; ACTR3 (BioGRID) [PMID 34079125]; AFDN (BioGRID) [PMID 34079125]; AGPS (BioGRID) [PMID 34079125]; AGRN (BioGRID) [PMID 29872149]; AMOT (BioGRID) [PMID 34079125]; ANAPC2 (BioGRID) [PMID 34079125]; ANK3 (BioGRID) [PMID 34079125]; ANKFY1 (BioGRID) [PMID 34079125]; AP2B1 (BioGRID) [PMID 34079125]; ATG16L1 (BioGRID) [PMID 37689310]; AURKB (BioGRID) [PMID 31586073]; BAG5 (IntAct/BioGRID) [PMID 25036637]; BMI1 (IntAct/BioGRID) [PMID 34316702]; BTBD10 (IntAct/BioGRID/HPRD) [PMID 16169070]; BTRC (BioGRID) [PMID 25900982, 31787846]; C11orf52 (BioGRID) [PMID 34079125]; CAV1 (BioGRID) [PMID 34079125]; CD81 (IntAct/BioGRID/HPRD) [PMID 16169070]; CDC42 (BioGRID) [PMID 31871319]; CDH1 (BioGRID) [PMID 25468996]; CDK1 (IntAct/BioGRID) [PMID 26496610]; CEP104 (IntAct/BioGRID) [PMID 26638075]; CEP128 (IntAct/BioGRID) [PMID 26638075].
DLG5 interacts with CEP135 (IntAct/BioGRID) [PMID 26638075, 34079125]; CEP152 (IntAct/BioGRID) [PMID 26638075]; CEP43 (IntAct/BioGRID) [PMID 26496610]; CEP63 (IntAct) [PMID 31413325, 35709258]; CEP89 (IntAct/BioGRID) [PMID 26638075]; CNTRL (IntAct/BioGRID) [PMID 26638075]; CTNNA1 (BioGRID) [PMID 34079125]; CTNNB1 (BioGRID/HPRD) [PMID 12657639, 27684187, 34079125]; CTTN (BioGRID) [PMID 35271311]; CUL1 (BioGRID) [PMID 31787846]; CUL3 (IntAct/BioGRID) [PMID 21145461]; CYLD (BioGRID) [PMID 31067453]; DCTN2 (BioGRID) [PMID 34079125]; DHFR2 (BioGRID) [PMID 34079125]; DIRAS3 (BioGRID) [PMID 34079125]; DLST (IntAct/BioGRID/HPRD) [PMID 16169070]; DNAJB5 (BioGRID) [PMID 33957083]; DNAJB7 (BioGRID) [PMID 33957083]; DNAJC5 (BioGRID) [PMID 33957083]; DYNLL1 (BioGRID) [PMID 33961781, 35271311]; DYNLL2 (BioGRID) [PMID 33961781, 35271311]; DYRK1A (BioGRID) [PMID 30979931]; EBAG9 (BioGRID) [PMID 34079125]; EGFR (IntAct/BioGRID) [PMID 35384245]; ENTR1 (BioGRID) [PMID 29395067].
DLG5 interacts with EPB41L4A (BioGRID) [PMID 34079125]; EPHA2 (IntAct/BioGRID) [PMID 35384245]; ERBB3 (IntAct/BioGRID) [PMID 35384245]; ESR1 (IntAct/BioGRID) [PMID 31527615]; ESR2 (BioGRID) [PMID 29509190]; EZR (BioGRID) [PMID 34079125]; FGFR1 (IntAct/BioGRID) [PMID 35384245]; FGFR2 (IntAct/BioGRID) [PMID 35384245]; FGFR4 (IntAct/BioGRID) [PMID 35384245]; FLOT1 (BioGRID) [PMID 34079125]; GAN (BioGRID) [PMID 26460568]; GBF1 (BioGRID) [PMID 31519766]; GJA1 (BioGRID) [PMID 34079125]; GJD3 (BioGRID) [PMID 34079125]; GOLGA1 (BioGRID) [PMID 34079125]; GSK3A (BioGRID) [PMID 36779422]; GSK3B (IntAct/BioGRID) [PMID 29568061, 36779422]; GTF2I (IntAct/BioGRID) [PMID 30021884]; HDLBP (BioGRID) [PMID 36244648]; HOOK3 (BioGRID) [PMID 28718761]; HSPA8 (BioGRID) [PMID 32687490]; IMPDH2 (BioGRID) [PMID 34079125]; KCNJ2 (IntAct) [PMID 32541000]; KDM1A (BioGRID) [PMID 34079125]; KIF23 (BioGRID) [PMID 31586073].
DLG5 interacts with KRAS (BioGRID) [PMID 34079125]; KRT18 (BioGRID) [PMID 34079125]; KRT19 (BioGRID) [PMID 34079125]; KRT8 (BioGRID) [PMID 34079125]; LATS1 (BioGRID) [PMID 34079125]; LCK (BioGRID) [PMID 34079125]; LTK (IntAct/BioGRID) [PMID 35384245]; LURAP1 (BioGRID) [PMID 33961781]; LYN (BioGRID) [PMID 34079125]; LZTS2 (BioGRID) [PMID 29395067]; MAPRE1 (BioGRID) [PMID 34079125]; MAPRE3 (BioGRID) [PMID 34079125]; MARK2 (IntAct/BioGRID) [PMID 26496610]; MARK3 (IntAct/BioGRID) [PMID 25852190, 32707033]; MED4 (IntAct/BioGRID) [PMID 25281560]; MOB1A (BioGRID) [PMID 37536630]; MOB1B (BioGRID) [PMID 37536630]; MOB4 (BioGRID) [PMID 37536630]; NCK1 (BioGRID) [PMID 33961781]; NDC80 (BioGRID) [PMID 34079125]; NEFM (BioGRID) [PMID 34079125]; NINL (IntAct/BioGRID) [PMID 26638075]; NRP1 (BioGRID) [PMID 34709727]; NTRK1 (IntAct/BioGRID) [PMID 35384245]; NTRK2 (IntAct/BioGRID) [PMID 35384245].
DLG5 interacts with OCLN (BioGRID) [PMID 34079125]; ODF2 (IntAct/BioGRID) [PMID 26638075]; PAFAH1B1 (BioGRID) [PMID 34079125]; PARD3 (BioGRID) [PMID 34079125]; PCM1 (BioGRID) [PMID 34079125]; PDGFRA (IntAct/BioGRID) [PMID 35384245]; PDGFRB (IntAct/BioGRID) [PMID 35384245]; PFN1 (IntAct/BioGRID/HPRD) [PMID 16169070, 34079125]; PHLPP1 (BioGRID) [PMID 33397691]; PKHD1 (BioGRID) [PMID 34079125]; POLR2C (BioGRID) [PMID 34079125]; PTPN11 (IntAct) [PMID 35384245]; PXN (BioGRID) [PMID 34079125]; RAB35 (BioGRID) [PMID 34079125]; RAC1 (BioGRID) [PMID 31871319]; RAC3 (BioGRID) [PMID 31871319]; RAF1 (BioGRID) [PMID 36244648]; RDX (BioGRID) [PMID 34079125]; RET (BioGRID) [PMID 34079125]; RHOA (BioGRID) [PMID 31871319]; RHOB (BioGRID) [PMID 31871319, 34079125]; RHOBTB1 (BioGRID) [PMID 31871319]; RHOBTB2 (BioGRID) [PMID 31871319]; RHOC (BioGRID) [PMID 31871319]; RHOD (BioGRID) [PMID 31871319].
DLG5 interacts with RHOF (BioGRID) [PMID 31871319]; RHOG (BioGRID) [PMID 31871319]; RHOH (BioGRID) [PMID 31871319]; RHOJ (BioGRID) [PMID 31871319]; RHOQ (BioGRID) [PMID 31871319]; RHOU (BioGRID) [PMID 31871319]; RHOV (BioGRID) [PMID 31871319]; RND1 (BioGRID) [PMID 31871319]; RND2 (BioGRID) [PMID 31871319]; RND3 (BioGRID) [PMID 31871319]; RNF43 (BioGRID) [PMID 34702444]; ROR2 (IntAct/BioGRID) [PMID 35384245]; RPGRIP1 (IntAct/BioGRID) [PMID 26638075]; RPL21 (IntAct/BioGRID) [PMID 30021884]; RYBP (IntAct) [PMID 34316702]; SASS6 (IntAct/BioGRID) [PMID 26638075, 34079125]; SAV1 (BioGRID) [PMID 33961781]; SEPTIN10 (BioGRID) [PMID 34079125]; SKP1 (BioGRID) [PMID 31787846]; SORBS3 (IntAct/BioGRID/HPRD) [PMID 12657639, 33961781]; SOX2 (BioGRID) [PMID 34732716]; STIL (BioGRID) [PMID 34079125]; STX4 (BioGRID) [PMID 34079125]; STX6 (BioGRID) [PMID 34079125]; STX7 (BioGRID) [PMID 34079125].
DLG5 interacts with STYK1 (IntAct/BioGRID) [PMID 35384245]; SYNE3 (BioGRID) [PMID 34079125]; TERF1 (IntAct/BioGRID/HPRD) [PMID 16169070]; TGFBR1 (IntAct) [PMID 23624079]; TJP1 (BioGRID) [PMID 34079125]; TJP2 (BioGRID) [PMID 34079125]; TMOD1 (BioGRID) [PMID 34079125]; TNRC6A (BioGRID) [PMID 29395067]; TPM1 (IntAct/BioGRID) [PMID 26186194, 28514442, 33961781]; TRIM37 (BioGRID) [PMID 32908313]; TRIM67 (BioGRID) [PMID 36215168]; UBC (BioGRID) [PMID 16196087]; UTP4 (BioGRID) [PMID 34079125]; VEPH1 (BioGRID) [PMID 33961781]; VPS35 (BioGRID) [PMID 35271311]; YWHAB (IntAct/BioGRID) [PMID 28514442, 33961781, 35271311]; YWHAE (BioGRID) [PMID 35271311]; YWHAG (IntAct/BioGRID) [PMID 28514442, 33961781, 35271311, 36931259]; YWHAH (IntAct/BioGRID) [PMID 28514442, 33961781, 36931259]; YWHAQ (IntAct/BioGRID) [PMID 28514442, 33961781]; YWHAZ (BioGRID) [PMID 35271311]; ZFPL1 (BioGRID) [PMID 34079125]; ZYX (BioGRID) [PMID 34079125].
DLG5 is in a complex with CTNNB1 (CORUM) [PMID 12657639]; LLGL1 (IntAct) [PMID 14681455, 23397623, 28169360, 32411799, 32697665]; LLGL2 (IntAct) [PMID 14681455, 23397623, 28169360, 32411799]; SCRIB (IntAct) [PMID 14681455, 23397623, 28169360, 32411799, 32697665]; SORBS3 (CORUM) [PMID 12657639]; STK3 (CORUM) [PMID 28087714]; STK4 (CORUM) [PMID 28087714].